ZNF813 (zinc finger protein 813)
Homo sapiens, ChEA3 tissue library, ovary

Content: genes co-expressed with the factor in samples of this tissue

Co-expressed genes (300):
ZNF701, ZNF66, ZNF616, FAM166AP6, SHROOM4, ZNF268, ACTR3BP5, ZNF611, ZNF28, ZNF736, ZNF808, CHD9, ZNF816, OR2W2P, ZNF844, ATP10B, APELA, CTB-14A14.1, MTND3P7, ZYG11B, ZNF121, OR7A19P, NMRK2, BCL2L14, ZNF257,
AC009091.1, MPPED2, HNRNPA1P25, GS1-111G14.1, MLANA, VPS8, ZNF254, ZNF468, CCDC186, ZNF548, TMEM106B, ZNF250, RGS9, PRL, RP11-795J1.2, L2HGDH, AC004945.1, MXRA5Y, PXMP4, ZNF549, KLHL28, ASB3, TMEM121B, SCAI, CTD-2302A16.2,
ZNF718, GPR137C, ZNF845, PLEKHA3, ZNF528, TRIM26BP, ZNF529, ZNF480, RP11-567O18.1, CLN5, LRRC3C, FRK, ZNF564, SRGAP2B, STAG2, CYB5R5, TBC1D8B, TIGD1, ZBTB8A, NOPCHAP1, ZNF669, SLC52A1, SMAD2, ZNF708, ALG14,
SMIM31, LSM8, GPR148, USP41P, MRPS21P7, ZSCAN12, ZNF525, MTERF1, KANSL1L, SUGT1, BMPR1A, MPPE1P1, ZNF441, YIPF4, EFCAB11, VPS50, TNRC18P2, FAM228B, RP11-343C2.9, ZNF836, CTD-2666L21.1, ARMH4, BLOC1S6, UBE2L2, ADAMTSL3,
ZNF43, HOOK3, ZNF680, RP11-23E10.4, RP3-425P12.4, DTD2, ZNF681, RP11-291O7.1, ZNF365, PRSS27, PCDHA1, CFAP92, CTD-2245F17.3, ZNF252P, SLC35A3, SLC24A2, NMNAT1, RP11-351I21.6, CIRSR, CARF, AC133965.1, TMEM45A, CFAP69, ZPR1, RPAP2,
OPHN1, MRPL42, FSIP2, RP11-39E3.5, ZNF100, PPP1R9A, PLCG2, ZNF543, RP11-375A20.1, PATJ, FABP7P2, STMN4, SPATA6L, RP11-38O23.4, GPALPP1, ZNF181, RP5-1198O20.5, SLC60A1, ZNF224, PRR19, RP11-712B9.6, ABCC9, AC019185.2, CYP4F62P, RP11-72B4.2,
RP11-109M19.4, FAM241A, ZNF670, OR7E13P, CRIPTO, HEBP2, MPV17L, TRBV24-1, GATAD1, PHC3, TRBV16, ADGRD2, ACTR3C, POU5F2, CIMAP1A, SNX14, TMEM170A, KLHL24, CDC42BPG, TMEM65, RP11-339B9.1, RP11-525E9.1, PTRH1, DASS-23B5.1, MIPOL1,
ZNF800, AGO3, SFT2D2, MTND6P32, GLIPR1L2, AJ239321.3, ZNF37BP, HIGD1AP9, RP11-108M12.2, ZBTB25, PCDHA4, CR769776.3, SLC30A4, RP11-707O23.5, BRWD1, RAC1P5, SGK3, AC093166.3, TRBV5-7, PRELID2, METTL25, INPP5B, RP11-46A10.6, ZSCAN30, ZNF322,
EPC1, MTND3P12, KIN, MORC4, SEC14L6, CHP2, KIAA0825, MRPS33, NCKAP1, DCAF10, NUDT16L2P, ZMYM6, ZNF266, ZNF37A, GUSBP1, ZNF726, CCDC125, CSMD2, RP11-478C6.2, ZNF506, ZNF702P, ZNF493, FRS2, ATM, RP11-541H12.1,
ZNF542P, BBIP1, CSTF1, ALG1L12P, TMEM68, KLHL27, CACNA1D, PCNX2, ATP5F1AP4, ZNF649, BRAFP1, ARMC10, LCLAT1, RP11-810F22.1, DPY19L4, STK33, PEX26, RP11-301M17.1, ZNF557, TSPAN10, AL360294.1, USP9YP3, MORC3, CDKL5, FLVCR1,
NNT, TRBV15, RP5-890O15.3, CCDC122, DNAJC10, RP11-260A9.1, ZNF454, TOGARAM1, HELB, TARS3, GTPBP10, KIAA1328, HNRNPA1P54, GMFB, PABPC1P11, SFXN2, LYPLA2P3, CICP7, ZNF780B, VASH2, RP11-44M6.3, RP11-666O2.1, XIAP, RP11-491H9.3, CTC-512J12.7,
RHEBP1, APPL1, LDHAL6CP, ZBTB44, ZNF626, REXO1L1P, PIAS2, MYLK3, GOLPH3L, C4orf36, RIMKLA, AC007253.1, RP11-1H15.1, SLC28A2, CTBP2P8, SEC22A, PEAK1, AFTPH, MYBPC2, RP11-758M4.3, SRMP2, COP1, LRRC19, SAMD9, H1-2
